Organism: Xenopus tropicalis
Source: Alliance of Genome Resources disease annotations
Evidence codes: IEA electronic annotation

Associated genes (17):
- cd59 (CD59 molecule (CD59 blood group)): implicated via orthology, IEA based on Cd59b (Rno)
- XB5763442 (provisional ortholog of chitinase acidic): marker via orthology, IEA based on CHIA (Hsa)
- nefh (neurofilament heavy chain): marker via orthology, IEA based on NEFH (Hsa)
- LOC100496876 (selection and upkeep of intraepithelial T-cells protein 2): implicated via orthology, IEA based on MOG (Hsa)
- LOC108644855 (butyrophilin-like protein 2): implicated via orthology, IEA based on MOG (Hsa)
- btnl8 (butyrophilin like 8): implicated via orthology, IEA based on MOG (Hsa)
- LOC100496169 (selection and upkeep of intraepithelial T-cells protein 6): implicated via orthology, IEA based on MOG (Hsa)
- il6 (interleukin 6): marker via orthology, IEA based on IL6 (Hsa)
- LOC116406665 (selection and upkeep of intraepithelial T-cells protein 2-like): implicated via orthology, IEA based on MOG (Hsa)
- mhc2-dab (major histocompatibility complex, class II, DA beta): implicated via orthology, IEA based on HLA-DRB1 (Hsa); IEA based on HLA-DQB1 (Hsa), HLA-DRB1 (Hsa)
- mmp9.2 (matrix metallopeptidase 9 gene 2): marker via orthology, IEA based on MMP9 (Hsa)
- LOC100487834 (aquaporin-4): implicated via orthology, IEA based on AQP4 (Hsa)
- aqp4 (aquaporin 4): implicated via orthology, IEA based on AQP4 (Hsa)
- LOC116406483 (butyrophilin subfamily 3 member A2-like): implicated via orthology, IEA based on MOG (Hsa)
- LOC100494223 (protein S100-B): marker via orthology, IEA based on S100B (Hsa)
- nefl (neurofilament light chain): marker via orthology, IEA based on NEFL (Hsa)
- LOC116406856 (myelin-oligodendrocyte glycoprotein-like): implicated via orthology, IEA based on MOG (Hsa)

Disease: neuromyelitis optica
A central nervous system disease characterized by inflammation of the optic nerve (optic neuritis) and inflammation of the spinal cord (myelitis).
Identifier: DOID:8869
Synonyms: Devic's disease; Devic's neuromyelitis optica; Devic's syndrome; Devic disease; Devic neuromyelitis optica; Devic neuromyelitis opticas
Parent terms: is a autoimmune disease of peripheral nervous system; is a transverse myelitis; is a optic neuritis
